Organism: Homo sapiens
Source: Harmonizome dataset DISEASES Text-mining Gene-Disease Association Evidence Scores
Set type: disease
Association: gene-disease associations from automated text-mining of biomedical literature
Measurement: association by text-mining

Genes (23):
- RB1 (RB transcriptional corepressor 1)
- DLG2 (discs large MAGUK scaffold protein 2)
- ESD (esterase D)
- FGF3 (fibroblast growth factor 3)
- GREM2 (gremlin 2, DAN family BMP antagonist)
- FGFR3 (fibroblast growth factor receptor 3)
- CRYAA (crystallin alpha A)
- TICAM2 (TIR domain containing adaptor molecule 2)
- COX5A (cytochrome c oxidase subunit 5A)
- IKBKG (inhibitor of nuclear factor kappa B kinase regulatory subunit gamma)
- RBP3 (retinol binding protein 3)
- TP53 (tumor protein p53)
- SCN10A (sodium voltage-gated channel alpha subunit 10)
- ARHGAP32 (Rho GTPase activating protein 32)
- NF1 (neurofibromin 1)
- MYOG (myogenin)
- ERAS (ES cell expressed Ras)
- KRT18 (keratin 18)
- PIDD1 (p53-induced death domain protein 1)
- SMUG1 (single-strand-selective monofunctional uracil-DNA glycosylase 1)
- SRY (sex determining region Y)
- FGFR2 (fibroblast growth factor receptor 2)
- ESCO2 (establishment of sister chromatid cohesion N-acetyltransferase 2)

Gene set: bilateral retinoblastoma
A retinoblastoma that develops in both eyes. (Human Disease Ontology, DOID_4650)
